fungal-type cell wall organization
Aspergillus nidulans FGSC A4, Gene Ontology annotations

A process that is carried out at the cellular level which results in the assembly, arrangement of constituent parts, or disassembly of the fungal-type cell wall.

Identifier: GO:0031505
Parent terms: is a cell wall organization; is a fungal-type cell wall organization or biogenesis
Child terms with annotated genes: fungal-type cell wall assembly (7)
Aspect: biological process
Evidence codes: IBA biological aspect of ancestor; IEA electronic annotation; IGI genetic interaction; IMP mutant phenotype

Genes annotated directly (17):
- orlA (putative alpha,alpha-trehalose-phosphate synthase subunit Tps2): acts upstream of or within, IMP PMID:8809779
- rhoA: acts upstream of or within, IMP PMID:14643255
- pmt2 (dolichyl-phosphate-mannose-protein mannosyltransferase pmtA): acts upstream of or within, IMP PMID:19666781
- pkaA: acts upstream of or within, IMP PMID:19648579
- csmA: involved in, IBA | acts upstream of or within, IMP PMID:10368147; IMP PMID:8810520
- cch1 (calcium channel protein CCH1): acts upstream of or within, IMP PMID:23071589
- pkcA (protein kinase C pkcA): acts upstream of or within, IMP PMID:17406869; IMP PMID:17986778
- ANIA_05834 (putative GPI anchored protein): involved in, IBA; IEA
- chsC: acts upstream of or within, IGI with AspGD:ASPL0000065260 PMID:10731706
- pmr1 (Ca(2+)/Mn(2+)-transporting P-type ATPase PMR1): acts upstream of or within, IMP PMID:25118249
- glfB (UDP-galactofuranose transporter ugtA): acts upstream of or within, IMP PMID:21693196
- nudC (protein nudC): acts upstream of or within, IMP PMID:9307970
- ANIA_08842 (protein mid1): acts upstream of or within, IMP PMID:23071589
- pmt4 (dolichyl-phosphate-mannose-protein mannosyltransferase): acts upstream of or within, IMP PMID:19666781
- ANIA_05011 (putative integral plasma membrane protein): involved in, IBA; IEA
- pmcA (calcium-transporting ATPase pmcA): acts upstream of or within, IMP PMID:25118249
- csmB (protein csmB): involved in, IBA | acts upstream of or within, IMP PMID:16468983

Genes annotated directly: involved in, IBA (18):
- ANIA_00933 (protein crhC)
- ANIA_01331 (SUR7/PalI family protein)
- ANIA_01573 (pepsin-like aspartic protease)
- ANIA_03053 (protein crhD)
- ANIA_03321 (uncharacterized protein)
- ANIA_03730 (1,3-beta-glucanosyltransferase gelC)
- ANIA_03914 (protein crhA)
- ANIA_05213 (SUR7/PalI family protein)
- ANIA_06487 (pepsin-like aspartic protease)
- ANIA_06948 (protein crhE)
- ANIA_07511 (1,3-beta-glucanosyltransferase gelE)
- ANIA_10779 (SKN1/KRE6 family beta-glucan synthesis-associated protein)
- ANIA_11152 (glycoside hydrolase family 72 protein)
- cnaA
- gel1 (1,3-beta-glucanosyltransferase gel1)
- gel2 (1,3-beta-glucanosyltransferase gel2)
- sun1 (SUN family protein UTH1)
- utr2 (chitin transglycosylase crhB)

Genes annotated directly: involved in, IEA (5):
ireA, ANIA_05674, ANIA_01335, ANIA_05788, ANIA_08258

Further genes annotated to more specific terms (7):
acnA, ANIA_04636, ANIA_05656, ANIA_00673, ANIA_02707, ANIA_04248, ANIA_02706
